Organism: Homo sapiens
Source: miEAA, GO Annotations indirect mature

microRNAs (39):
hsa-miR-19a-3p, hsa-miR-149-5p, hsa-miR-30c-5p, hsa-miR-877-3p, hsa-miR-200a-3p, hsa-miR-1264, hsa-miR-301b-3p, hsa-miR-1260b, hsa-miR-29a-3p, hsa-miR-185-5p, hsa-miR-100-5p, hsa-miR-148b-3p, hsa-miR-1343-3p, hsa-miR-92a-3p, hsa-miR-155-5p, hsa-miR-26a-5p, hsa-miR-17-5p, hsa-miR-217-5p, hsa-miR-548q, hsa-miR-6782-5p, hsa-miR-152-3p, hsa-miR-200b-3p, hsa-let-7c-5p, hsa-miR-193b-3p, hsa-miR-30a-5p,
hsa-miR-484, hsa-miR-377-3p, hsa-miR-126-3p, hsa-miR-18a-5p, hsa-miR-140-5p, hsa-miR-218-5p, hsa-miR-20a-5p, hsa-miR-148a-3p, hsa-miR-342-3p, hsa-miR-429, hsa-miR-29b-3p, hsa-miR-6783-3p, hsa-miR-19b-3p, hsa-miR-30b-5p

microRNA set: DNA methylation on cytosine within a CG sequence (GO:0010424)
